# glycerophosphodiester phosphodiesterase activity

Organism: Danio rerio
Source: Gene Ontology annotations
Aspect: molecular function
Evidence codes: IBA biological aspect of ancestor; IEA electronic annotation

Catalysis of the reaction: a glycerophosphodiester + H2O = an alcohol + sn-glycerol 3-phosphate.

Genes annotated directly (1):
- gdpd5b (glycerophosphodiester phosphodiesterase domain containing 5b): enables, IBA; IEA

Genes annotated directly: enables, IEA (7):
gdpd3b, gpcpd1, gdpd4b, gdpd2, gdpd4a, gdpd1, gdpd5a

Identifier: GO:0008889
Parent terms: is a phosphoric diester hydrolase activity
